Gene list: GOBP_POSITIVE_REGULATION_OF_GLOMERULAR_MESANGIAL_CELL_PROLIFERATION
Species: Mus musculus
Database: MSigDB 2026.2.Mm, GO biological process
Description: positive regulation of glomerular mesangial cell proliferation
Exact source: GO:0072126

Members (9):
C3, Cflar, Il6ra, Egr1, Pdgfd, Itgb3, C3ar1, Serpinb7, Pdgfb
